# trochlear nerve development

Organism: Mus musculus
Source: Gene Ontology annotations
Aspect: biological process
Evidence codes: IGI genetic interaction

The process whose specific outcome is the progression of the trochlear nerve over time, from its formation to the mature structure. The trochlear nerve is a motor nerve and is the only cranial nerve to exit the brain dorsally. The trochlear nerve innervates the superior oblique muscle.

Genes annotated directly (2):
- Hes1 (hes family bHLH transcription factor 1): acts upstream of or within, IGI with Hes3 PMID:11500373
- Hes3 (hes family bHLH transcription factor 3): acts upstream of or within, IGI with Hes1 PMID:11500373

Further genes annotated to more specific terms (1):
- Phox2a (paired-like homeobox 2a)

Identifier: GO:0021558
Synonyms: cranial nerve 4 development; cranial nerve IV development
Parent terms: is a cranial nerve development
Child terms with annotated genes: trochlear nerve morphogenesis (1)
